Organism: Xenopus laevis
Source: Alliance of Genome Resources disease annotations
Evidence codes: IEA electronic annotation

Associated genes (2):
- gpc3.L (glypican 3 L homeolog): marker via orthology, IEA based on GPC3 (Hsa)
- gpc3.S (glypican 3 S homeolog): marker via orthology, IEA based on GPC3 (Hsa)

Disease: atypical teratoid rhabdoid tumor
A brain cancer that is usually located in the brain, but can occur anywhere in the central nervous system.
Identifier: DOID:2129
Synonyms: ATRT; atypical teratoid/rhabdoid tumour; atypical teratoid tumor; rhabdoid tumor of the CNS; rhabdoid tumour of the CNS
Parent terms: is a brain cancer; is a teratoma; is a rhabdoid cancer
